(RS)-(Tetrazol-5-yl)glycine
Homo sapiens, Probes & Drugs

Targets (8):
- GRIN3B (glutamate ionotropic receptor NMDA type subunit 3B): biochemical pActivity 7.01
- GRIN1 (glutamate ionotropic receptor NMDA type subunit 1): biochemical pActivity 7.01
- GRIN3A (glutamate ionotropic receptor NMDA type subunit 3A): biochemical pActivity 7.01
- GRIN2B (glutamate ionotropic receptor NMDA type subunit 2B): biochemical pActivity 7.01
- GRIN2C (glutamate ionotropic receptor NMDA type subunit 2C): biochemical pActivity 7.01
- FTL (ferritin light chain): biochemical pActivity 4.1
- GRIN2A (glutamate ionotropic receptor NMDA type subunit 2A): biochemical pActivity 7.01
- GRIN2D (glutamate ionotropic receptor NMDA type subunit 2D): biochemical pActivity 7.01
